ZNF784 (zinc finger protein 784)
Homo sapiens, ChEA3 tissue library, cervix

Content: genes co-expressed with the factor in samples of this tissue

Co-expressed genes (300):
HSPBP1, JOSD2, SAMD1, FKBP8, TCF3, RRAS, PPP4C, EMD, NFKBIL1, ZNF865, U2AF2, RAB11B, DMTN, CPTP, PPDPF, ELK1, ZNF768, WBP1LP2, SAMD10, BTBD2, SCAF1, NR1H2, ZNF358, ZNF524, PPP6R1,
THAP4, CARM1, ZNF653, PCGF2, RNF187, SPATC1L, CAPNS1, CTDNEP1, RNF208, GARIN5A, MEN1, PRKAR1B, PIERCE1, UBQLN4, PFN1, TSC22D4, ZNF579, WIZ, SGTA, PRKCSH, SF3A2, SH2B2, CDC34, ATF5, ELF4,
VEGFB, RHOC, CCDC102A, AGPAT2, INTS15, RTL8A, TMUB1, MED25, AGPAT1, ALDOA, B4GALT2, FBL, POLR2E, RAVER1, CDC37, CCDC124, GDI1, AC112497.1, DOHH, PEX14, TMCC2, CHERP, BBLN, PEMT, MRPL28,
UBL4A, FLOT2, SZRD1, STBD1, ATP5MF-PTCD1, BORCS8-MEF2B, TRIR, ZNF837, MBD6, PRDX5, RPL18, ARF1, ZNRF2P1, VPS37C, BCAT2, UBL7, PAGR1, POMGNT2, MAP1S, C1QL1, DNAAF5, AC005077.14, BCL7B, EEFSEC, SRM,
PRR14, TAF6, SERPINF2, CFAP184, DAP, LHPP, ZNF787, HMGA1, KLF16, MPG, NOC4L, COPE, PHETA1, AIP, EEF2, LY6K, RPS11, GNMT, ARHGDIA, PRMT1, SH3GL1, RAB35, MAPKAPK3, SLX9, NACC1,
ENDOG, CCDC86, RAD23A, POLD2, RHOD, SPINDOC, THAP11, ZYX, UBE2M, RAB40C, CIZ1, PRR12, SSTR5, CST3, TAB1, LYPLA2, HDGF, KCTD5, RPS5, YIPF2, ADISSP, TLE5, ZNF777, CRIP1, AC068134.10,
PCBD1, TTC9B, FHL3, TFE3, A4GALT, EPDR1, ARF5, TWF2, GNB2, TRAPPC1, NR2F6, RTL8C, ZNF385A, RP11-5A19.5, SLC25A6, SCAMP2, R3HDM4, PKM, TMEM109, PLP2, PFKP, FOXF2, PPME1, CDIP1, RING1,
SNRNP70, FBRSL1, FSCN1, FBXL16, DOK4, PIGT, DDA1, SF3A1, CHMP4B, GAPDH, PTBP1, ORAI1, PDAP1, SYDE1, TEAD4, MRPL54, ABCD1, CDR2L, SORBS3, PPP1R14B, FNTB, AP1S1, PLIN3, SETD1A, SLC38A5,
GORASP1, ZDHHC9, MEA1, RASGEF1C, PYCR1, NR1D1, TCEA2, GYS1, BCKDK, GIT1, UBE2I, SAC3D1, UBTD1, PRPF19, WIPI2, IZUMO4, ATN1, ZNF628, B4GALT3, ITPKA, RELA, RBM42, PHB1, XKR8, MIF,
FARSA, PLD3, PPP1R11, PPP2R5D, RPL28, SHKBP1, SF3B4, FOXO4, KHSRP, ANKRD24, MRPS18A, ZNF581, IRAK1, ARL8A, ERI3, SRMS, NT5DC2, MRPL12, YIPF3, DDX54, RAB5C, PLPPR2, ASF1B, SIX2, FA2H,
SRP68, ECHS1, MSLNL, PMF1, IMPDH1, UBQLN4P1, SPR, ZFPL1, CLTB, PSMD4P1, ELOF1, PTPN23, WASF1, AKT1S1, PPAN-P2RY11, RPS3, CSNK1G2, ZNF580, HMG20B, SSNA1, STX4, KLK1, S100A16, RTF1, TNFRSF1A,
HYAL3, SCAND1, MCRIP2P1, ZNF672, CYB5R3, RAC1, SCAMP3, RNF44, HSD17B1P1, CTU1, UBTF, PSMD3, NELFB, CDK5R2, MISP, SURF2, UPF1, INO80B, BCL9L, FAM131C, EMC6, MYDGF, GMEB2, RPL8, KIAA2013
